# PMC7873355 F3

Organism: Homo sapiens
Source: Enrichr library PFOCR Pathways 2023
Set type: genes read from a pathway figure of a published paper
Resource: https://pfocr.wikipathways.org/

Genes (9):
- APOE (apolipoprotein E)
- CP (ceruloplasmin)
- EFNB2 (ephrin B2)
- EPHA3 (EPH receptor A3)
- EPHB2 (EPH receptor B2)
- ICAM5 (intercellular adhesion molecule 5)
- MB (myoglobin)
- PER1 (period circadian regulator 1)
- SNCA (synuclein alpha)

Study: PMC7873355
